# basal plasma membrane

Organism: Bos taurus
Source: Gene Ontology annotations
Aspect: cellular component
Evidence codes: IBA biological aspect of ancestor; IEA electronic annotation; ISS sequence or structural similarity

The region of the plasma membrane located at the basal end of the cell. Often used in reference to animal polarized epithelial membranes, where the basal membrane is the part attached to the extracellular matrix, or in plant cells, where the basal membrane is defined with respect to the zygotic axis.

Genes annotated directly (7):
- AQP1 (aquaporin 1): located in, ISS
- EGFR (epidermal growth factor receptor): is active in, IBA
- MET (MET proto-oncogene, receptor tyrosine kinase): is active in, IBA | located in, IEA
- SLC22A1 (solute carrier family 22 member 1): located in, ISS; IEA
- SLC22A6 (solute carrier family 22 member 6): located in, IEA; ISS
- SLC22A7 (solute carrier family 22 member 7): located in, ISS; IEA
- SLCO3A1 (solute carrier organic anion transporter family member 3A1): located in, IEA; ISS

Genes annotated directly: located in, IEA (16):
A0AAF6YHR7, SLCO2A1, SLC22A2, PTPRQ, ABCC3, ABCC6, SLC27A1, ANK3, SLC23A2, INPPL1, ABCC10, SLC22A4, SHROOM4, CLCA2, OSCP1, SLC12A2

Further genes annotated to more specific terms (188):
SLC16A12, SLC4A2, NDRG4, AQP7, LOC509854, SLC16A3, CD44, RHBG, CLDN19, EPCAM, A0AAA9TZ11, UMOD, AQP8, KCNJ16, PDZD11, SLC26A7, CALHM1, SLC14A2, GIPC2, EZR, FXYD4, SCRIB, LRP1, AJAP1, ATP2C2,
SLC16A5, ABCC1, EPB41, SLCO6A1, SLC4A5, LOC521568, ABCC5, LOC100299180, MSN, BEST2, SLC19A1, HEPH, SPEF1, ANXA1, SLC46A1, LOC107131247, AQP9, SLC7A1, SLC43A3, LOC526757, ANK2, ATP7A, NOD2, FOLR1, LPO,
DIO1, EPPK1, VANGL2, A0AAA9TJD5, ADCY8, SLC2A1, ATP7B, PALM, SLC22A3, LOC517475, SLCO2B1, WASF2, BSG, SLC30A1, DSP, SLC51A, STX2, ENPP1, LIN7B, SLC16A1, SLC4A7, LOC523126, PKD2, SLC4A9, LOC520016,
CA11, SLC6A6, SLC5A3, SLC14A1, TACSTD2, LOC101906567, MYO1D, RHCG, SLC51B, SLC9B2, SLC2A9, LOC100847574, A0AAA9TAB1, ATP1A1, SLC4A11, SLC40A1, SLC39A5, SLC29A4, MTTP, LOC515333, SLC16A6, HPGD, KCNQ1, ATP1B3, TFRC,
DSTYK, SLC4A10, LOC509911, SLC22A11, SLC22A20, ATP1B1, SLC22A9, SLC7A8, LOC100848700, SLC29A2, SLC29A1, CLDN1, CD300LG, SLC31A1, SLC17A5, AURKA, SLC16A8, NEDD9, SLC22A10, SLC6A12, SLC41A1, SLC38A1, SLC9A1, ABCC4, AQP3,
LIN7C, PKD1, CLCNK, SLC39A8, SLC43A2, CNNM4, ERBIN, SLC47A1, SLCO4A1, CLCN2, SLC39A14, VSIG1, LRRC7, KCNJ4, LOC100337076, MYO1A, LOC522784, AQP2, SLC4A1, NOD1, SLC4A4, NUMB, TSHR, SLC26A5, CHRM3,
SLC22A8, LEPR, ORAI1, ERBB2, LOC520237, NKD2, SLC6A13, CD81, LIN7A, FXYD5, SCTR, OTOF, ATP6V1B1, FLOT1, SLC7A7, SLCO1C1, CFTR, MLC1, TLR9, NAIP, AQP4, ALPK2, SLC4A8, IDE, LDLR,
B4GALT1, CLDN7, CALHM3, S100G, SLC26A11, LOC528412, IQGAP1, PLPP3, GIPC1, CNNM2, LOC100337390, MEGF11, CXADR

Identifier: GO:0009925
Parent terms: is a plasma membrane region; part of basal part of cell
Child terms with annotated genes: basolateral plasma membrane (203)
